Organism: Drosophila melanogaster
Source: Gene Ontology annotations
Aspect: biological process
Further genes annotated only to more specific terms: 356
Evidence codes: IEA electronic annotation

Genes annotated directly: involved in, IEA (5):
- btl (breathless)
- htl (heartless)
- Lam (Lamin)
- LamC (Lamin C)
- sli (slit)

GO term: tissue morphogenesis
The process in which the anatomical structures of a tissue are generated and organized.
Identifier: GO:0048729
Parent terms: is a anatomical structure morphogenesis; part of tissue development
Child terms with annotated genes: morphogenesis of an epithelium (336); ectodermal digestive tract development (7); dorsal closure, amnioserosa morphology change (11); mesoderm morphogenesis (29); muscle tissue morphogenesis (2)
